cardiac cell development
Mus musculus, Gene Ontology annotations

The process whose specific outcome is the progression of a cardiac cell over time, from its formation to the mature state. A cardiac cell is a cell that will form part of the cardiac organ of an individual.

Identifier: GO:0055006
Synonyms: cardiocyte development
Parent terms: is a cell development; part of cardiocyte differentiation
Child terms with annotated genes: cardiac muscle cell development (80); cardiac fibroblast cell development (5); cardiac vascular smooth muscle cell development (5); endocardial cushion cell development (1)
Aspect: biological process
Evidence codes: IMP mutant phenotype

Genes annotated directly (1):
- Mtor (mechanistic target of rapamycin kinase): involved in, IMP PMID:23342106

Further genes annotated to more specific terms (88):
- Bmp10 (bone morphogenetic protein 10)
- Akap13 (A kinase anchor protein 13)
- Atg7 (autophagy related 7)
- Fhod3 (formin homology 2 domain containing 3)
- Hey2 (hairy/enhancer-of-split related with YRPW motif 2)
- Srf (serum response factor)
- Actn2 (actinin alpha 2)
- Gsk3b (glycogen synthase kinase 3 beta)
- Acvr1b (activin A receptor, type 1B)
- Agt (angiotensinogen)
- Nrap (nebulin-related anchoring protein)
- Lrrc10 (leucine rich repeat containing 10)
- Mylk3 (myosin light chain kinase 3)
- Pdgfrb (platelet derived growth factor receptor, beta polypeptide)
- Pitx2 (paired-like homeodomain transcription factor 2)
- Nkx2-5 (NK2 homeobox 5)
- Camk2d (calcium/calmodulin-dependent protein kinase II, delta)
- Inhba (inhibin beta-A)
- Prickle1 (prickle planar cell polarity protein 1)
- Cxadr (coxsackie virus and adenovirus receptor)
- Popdc2 (popeye domain containing 2)
- Myh6 (myosin, heavy polypeptide 6, cardiac muscle, alpha)
- Myh11 (myosin, heavy polypeptide 11, smooth muscle)
- Jag1 (jagged 1)
- Dicer1 (dicer 1, ribonuclease type III)
- Xirp1 (xin actin-binding repeat containing 1)
- Slc8a1 (solute carrier family 8 (sodium/calcium exchanger), member 1)
- Adprhl1 (ADP-ribosylhydrolase like 1)
- Zmpste24 (zinc metallopeptidase, STE24)
- Nppa (natriuretic peptide type A)
- Nebl (nebulette)
- Spry1 (sprouty RTK signaling antagonist 1)
- Ttn (titin)
- Alpk3 (alpha-kinase 3)
- Hnrnpu (heterogeneous nuclear ribonucleoprotein U)
- Map2k4 (mitogen-activated protein kinase kinase 4)
- Adra1b (adrenergic receptor, alpha 1b)
- Naglu (alpha-N-acetylglucosaminidase (Sanfilippo disease IIIB))
- Prkg1 (protein kinase, cGMP-dependent, type I)
- Bmpr1a (bone morphogenetic protein receptor, type 1A)
- Gata4 (GATA binding protein 4)
- Sgcd (sarcoglycan, delta (dystrophin-associated glycoprotein))
- Meis1 (Meis homeobox 1)
- Ang2 (angiogenin, ribonuclease A family, member 2)
- Tgfbr3 (transforming growth factor, beta receptor III)
- Hdac2 (histone deacetylase 2)
- Myocd (myocardin)
- Adra1a (adrenergic receptor, alpha 1a)
- Met (met proto-oncogene, receptor tyrosine kinase)
- Cdk1 (cyclin dependent kinase 1)
- Popdc1 (popeye domain cAMP effector 1)
- Csrp3 (cysteine and glycine-rich protein 3)
- Nkx2-6 (NK2 homeobox 6)
- Smad6 (SMAD family member 6)
- Notch1 (notch 1)
- Alpk2 (alpha-kinase 2)
- Isl1 (ISL1 transcription factor, LIM/homeodomain)
- Prox1 (prospero homeobox 1)
- Agtr2 (angiotensin II receptor, type 2)
- Plec (plectin)
- Tbx18 (T-box18)
- Pdgfra (platelet derived growth factor receptor, alpha polypeptide)
- Cavin4 (caveolae associated 4)
- Vegfa (vascular endothelial growth factor A)
- Myl2 (myosin, light polypeptide 2, regulatory, cardiac, slow)
- Large1 (LARGE xylosyl- and glucuronyltransferase 1)
- Ctcf (CCCTC-binding factor)
- Tcap (titin-cap)
- Lmna (lamin A)
- Actc1 (actin, alpha, cardiac muscle 1)
- Cav3 (caveolin 3)
- Pdlim5 (PDZ and LIM domain 5)
- Tbx3 (T-box 3)
- Sgcb (sarcoglycan, beta (dystrophin-associated glycoprotein))
- Shox2 (SHOX homeobox 2)
- Tbx5 (T-box 5)
- Myo18b (myosin XVIIIb)
- Fhl2 (four and a half LIM domains 2)
- Maml1 (mastermind like transcriptional coactivator 1)
- Myh10 (myosin, heavy polypeptide 10, non-muscle)
- Mir208a (microRNA 208a)
- Atg5 (autophagy related 5)
- Speg (SPEG complex locus)
- Sorbs2 (sorbin and SH3 domain containing 2)
- Ccnb1 (cyclin B1)
- Asb2 (ankyrin repeat and SOCS box-containing 2)
- Pbrm1 (polybromo 1)
- Pdcd4 (programmed cell death 4)
